Compound: FLUNISOLIDE ANHYDROUS
Species: Homo sapiens
Database: DGIdb

Targets (10):
- CYP2C19 (cytochrome P450 family 2 subfamily C member 19): DTC
- CYP2C9 (cytochrome P450 family 2 subfamily C member 9): DTC
- CYP3A4 (cytochrome P450 family 3 subfamily A member 4): DTC
- CYP2D6 (cytochrome P450 family 2 subfamily D member 6 (gene/pseudogene)): DTC
- CYP1A2 (cytochrome P450 family 1 subfamily A member 2): DTC
- TBXT (T-box transcription factor T): PharmGKB
- PLA2G4A (phospholipase A2 group IVA): TEND
- NR3C1 (nuclear receptor subfamily 3 group C member 1): agonist; ChEMBL, GuideToPharmacology, TEND, TTD, TdgClinicalTrial
- GLCCI1 (glucocorticoid induced 1): PharmGKB
- AR (androgen receptor): DTC
